tissue regeneration
Homo sapiens, Gene Ontology annotations

The regrowth of lost or destroyed tissues.

Identifier: GO:0042246
Parent terms: is a regeneration; is a developmental growth; is a animal gross anatomical part developmental process
Child terms with annotated genes: skeletal muscle tissue regeneration (23); cardiac muscle tissue regeneration (4); neural tissue regeneration (1); epithelium regeneration (1); bone regeneration (3)
Aspect: biological process
Evidence codes: IBA biological aspect of ancestor; IEA electronic annotation; IEP expression pattern; ISS sequence or structural similarity; NAS non-traceable author statement

Genes annotated directly (8):
- MDK (midkine): involved in, ISS; IEA
- DHH (desert hedgehog signaling molecule): involved in, ISS
- APOA5 (apolipoprotein A5): involved in, IEP PMID:11577099
- PTN (pleiotrophin): involved in, ISS; IEA
- KLK6 (kallikrein related peptidase 6): involved in, NAS PMID:12878203
- GAP43 (growth associated protein 43): involved in, IBA; IEA
- APOD (apolipoprotein D): involved in, IEA; ISS
- CPQ (carboxypeptidase Q): involved in, ISS; IEA

Genes annotated directly: involved in, IEA (11):
IGFBP1 FGF10 CCNB1 NINJ2 PTPN12 MUSTN1 NOTCH1 ADAM15 TEC CDKN1A NINJ1

Further genes annotated to more specific terms (32):
- AKIRIN1 (akirin 1)
- ANXA1 (annexin A1)
- ASCL3 (achaete-scute family bHLH transcription factor 3)
- CCN3 (cellular communication network factor 3)
- CD81 (CD81 molecule)
- CD9 (CD9 molecule)
- CFLAR (CASP8 and FADD like apoptosis regulator)
- COX8A (cytochrome c oxidase subunit 8A)
- DAG1 (dystroglycan 1)
- DMD (dystrophin)
- ERBB4 (erb-b2 receptor tyrosine kinase 4)
- EYS (EGF-like photoreceptor maintenance factor)
- FZD9 (frizzled class receptor 9)
- GATA4 (GATA binding protein 4)
- HDGFL2 (HDGF like 2)
- IGF1 (insulin like growth factor 1)
- LARGE1 (LARGE xylosyl- and glucuronyltransferase 1)
- MCUB (mitochondrial calcium uniporter dominant negative subunit beta)
- MSTN (myostatin)
- MYF6 (myogenic factor 6)
- MYMX (myomixer, myoblast fusion factor)
- MYOD1 (myogenic differentiation 1)
- NACA (nascent polypeptide associated complex subunit alpha)
- POSTN (periostin)
- PPP3CA (protein phosphatase 3 catalytic subunit alpha)
- PTGFRN (prostaglandin F2 receptor inhibitor)
- RUNX1 (RUNX family transcription factor 1)
- SELENON (selenoprotein N)
- TMEM182 (transmembrane protein 182)
- VPS54 (VPS54 subunit of GARP complex)
- XIRP1 (xin actin binding repeat containing 1)
- YAP1 (Yes1 associated transcriptional regulator)
